# autosomal recessive nonsyndromic deafness 101

Organism: Rattus norvegicus
Source: Rat Genome Database disease ontology annotations
Evidence codes: ISO sequence orthology

An autosomal recessive nonsyndromic deafness that has material basis in mutation in the GRXCR2 gene on chromosome 5q32.

Genes annotated directly (1):
- Grxcr2 (glutaredoxin and cysteine rich domain containing 2): ISO from OMIM; ISO from ClinVar PMID:25741868

Identifier: DOID:0110462
Synonyms: autosomal recessive deafness 101; AUTOSOMAL RECESSIVE NONSYNDROMIC HEARING LOSS 101; DEAFNESS, AUTOSOMAL RECESSIVE 101; DFNB101; GRXCR2-related condition
Parent terms: is a autosomal recessive nonsyndromic deafness
